RPS6KA3 (Homo sapiens): relations recorded in curated interaction databases

RPS6KA3 interacts with ABCE1 (BioGRID) [PMID 35831314]; ADAM18 (BioGRID) [PMID 33961781]; AGPAT1 (BioGRID) [PMID 31678930]; AKAP7 (BioGRID) [PMID 36736316]; ALDH9A1 (BioGRID) [PMID 35831314]; AMHR2 (BioGRID) [PMID 33961781]; AP2A2 (BioGRID) [PMID 31678930]; AP2M1 (BioGRID) [PMID 31678930]; APBA1 (BioGRID) [PMID 33961781]; ARHGEF12 (BioGRID) [PMID 31678930, 35271311]; ARK2N (IntAct/BioGRID) [PMID 32707033]; ATM (BioGRID) [PMID 12562765]; ATP5PF (IntAct/BioGRID) [PMID 21900206]; BAD (HPRD) [PMID 11544290]; BAG2 (IntAct/BioGRID) [PMID 31980649]; BAG6 (IntAct) [PMID 32814053]; BARX1 (IntAct/BioGRID) [PMID 21900206]; BCAR1 (BioGRID) [PMID 33001583, 36736316]; CCAR2 (IntAct/BioGRID) [PMID 31980649]; CCDC6 (BioGRID) [PMID 35384245]; CCNF (BioGRID) [PMID 36114006]; CDC37 (IntAct/BioGRID) [PMID 24189400, 31678930, 31980649, 33961781]; CFTR (IntAct) [PMID 36012204]; CLIP1 (BioGRID) [PMID 34079125]; COPS5 (BioGRID) [PMID 31950832].
RPS6KA3 interacts with CREB1 (HPRD) [PMID 9687510]; CREBBP (BioGRID/HPRD) [PMID 11564891]; CSE1L (BioGRID) [PMID 22863883]; CSNK2A1 (IntAct/BioGRID) [PMID 31980649]; CSNK2A2 (BioGRID) [PMID 31678930]; CSNK2A3 (IntAct/BioGRID) [PMID 31980649]; CSNK2B (IntAct/BioGRID) [PMID 10094392, 31980649, 32707033, 33961781, 35271311]; CTBP1 (BioGRID) [PMID 31678930]; CTNND1 (BioGRID) [PMID 31678930]; DCP1A (BioGRID) [PMID 29395067]; DFFA (BioGRID) [PMID 22863883]; DGCR2 (BioGRID) [PMID 33961781]; DNASE1L1 (BioGRID) [PMID 33961781]; DOCK4 (BioGRID) [PMID 31678930]; DPCD (BioGRID) [PMID 35831314]; ECE2 (BioGRID) [PMID 33961781]; EEF1AKMT3 (BioGRID) [PMID 33961781]; EEF1AKMT4 (BioGRID) [PMID 33961781]; EEF1AKMT4-ECE2 (BioGRID) [PMID 33961781]; EGFR (BioGRID) [PMID 24797263, 35384245]; EIF3C (IntAct/BioGRID) [PMID 21900206]; EPS8L2 (BioGRID) [PMID 35831314]; ESR1 (BioGRID/HPRD) [PMID 11432835, 11507039]; EZH2 (BioGRID) [PMID 36517590]; FBXO7 (BioGRID) [PMID 27503909].
RPS6KA3 interacts with FGF2 (HPRD) [PMID 15879597]; FGFR1 (IntAct/BioGRID) [PMID 24141780, 32707033, 33961781, 35384245]; FGFR2 (IntAct/BioGRID) [PMID 28514442, 32707033, 33961781, 35384245]; FGFR3 (BioGRID) [PMID 18156174]; FGFR4 (IntAct/BioGRID) [PMID 35384245]; FOXN2 (BioGRID) [PMID 29396548]; FRS2 (BioGRID) [PMID 31678930]; FYN (IntAct/BioGRID) [PMID 18156174, 28514442, 33961781]; GBA1 (IntAct/BioGRID) [PMID 26496610]; GBP6 (BioGRID) [PMID 36736316]; GDA (BioGRID) [PMID 22863883]; GGA2 (BioGRID) [PMID 31678930]; GNAO1 (IntAct) [PMID 32814053]; GOPC (BioGRID) [PMID 36736316]; GRAMD1A (IntAct/BioGRID) [PMID 32707033]; GRIN1 (HPRD) [PMID 10862698]; GRIN2D (HPRD) [PMID 10862698]; GRSF1 (IntAct/BioGRID) [PMID 31678930, 32707033, 35271311]; GSTK1 (IntAct) [PMID 17353931]; GTPBP1 (BioGRID) [PMID 31678930]; GTSE1 (BioGRID) [PMID 31678930]; H1-3 (IntAct/BioGRID) [PMID 31980649]; H1-4 (IntAct/BioGRID) [PMID 31980649]; H2AC25 (IntAct/BioGRID) [PMID 31980649]; H2AC4 (IntAct/BioGRID) [PMID 31980649].
RPS6KA3 interacts with H2AC6 (IntAct/BioGRID) [PMID 31980649]; H2AC8 (IntAct/BioGRID) [PMID 31980649]; H2AX (BioGRID) [PMID 21224359]; H2BC11 (IntAct/BioGRID) [PMID 31980649]; H2BC17 (IntAct/BioGRID) [PMID 31980649]; H2BC21 (IntAct/BioGRID) [PMID 31980649]; H2BC3 (IntAct/BioGRID) [PMID 31980649]; H3-3A (IntAct/BioGRID) [PMID 31980649]; H3-3B (IntAct/BioGRID) [PMID 31980649]; H3-4 (IntAct/BioGRID/HPRD) [PMID 10436156, 31980649]; H3-5 (IntAct/BioGRID) [PMID 31980649]; H3C1 (IntAct/BioGRID) [PMID 10436156, 31980649]; H3C10 (IntAct/BioGRID) [PMID 10436156, 31980649]; H3C11 (IntAct/BioGRID) [PMID 10436156, 31980649]; H3C12 (IntAct/BioGRID) [PMID 10436156, 31980649]; H3C13 (IntAct/BioGRID) [PMID 31980649]; H3C14 (IntAct/BioGRID) [PMID 31980649]; H3C15 (IntAct/BioGRID) [PMID 31980649]; H3C2 (IntAct/BioGRID) [PMID 10436156, 31980649]; H3C3 (IntAct/BioGRID) [PMID 10436156, 31980649]; H3C4 (IntAct/BioGRID) [PMID 10436156, 31980649]; H3C6 (IntAct/BioGRID) [PMID 10436156, 31980649]; H3C7 (IntAct/BioGRID) [PMID 10436156, 31980649]; H3C8 (IntAct/BioGRID) [PMID 10436156, 31980649]; H4C1 (IntAct/BioGRID) [PMID 31980649].
RPS6KA3 interacts with H4C11 (IntAct/BioGRID) [PMID 31980649]; H4C12 (IntAct/BioGRID) [PMID 31980649]; H4C13 (IntAct/BioGRID) [PMID 31980649]; H4C14 (IntAct/BioGRID) [PMID 31980649]; H4C15 (IntAct/BioGRID) [PMID 31980649]; H4C16 (IntAct/BioGRID) [PMID 31980649]; H4C2 (IntAct/BioGRID) [PMID 31980649]; H4C3 (IntAct/BioGRID) [PMID 31980649]; H4C4 (IntAct/BioGRID) [PMID 31980649]; H4C5 (IntAct/BioGRID) [PMID 31980649]; H4C6 (IntAct/BioGRID) [PMID 31980649]; H4C8 (IntAct/BioGRID) [PMID 31980649]; H4C9 (IntAct/BioGRID) [PMID 31980649]; HDAC2 (BioGRID) [PMID 30737378]; HMGA1 (IntAct/BioGRID) [PMID 31980649]; HMGB2 (BioGRID) [PMID 36736316]; HMGN1 (BioGRID/HPRD) [PMID 11438671]; HMGN2 (HPRD) [PMID 11438671]; HNRNPA1 (IntAct/BioGRID) [PMID 31980649]; HNRNPA1L2 (IntAct/BioGRID) [PMID 31980649]; HNRNPA2B1 (IntAct/BioGRID) [PMID 31980649]; HNRNPH1 (BioGRID) [PMID 26344197, 26760575]; HNRNPM (IntAct/BioGRID) [PMID 31980649]; HNRNPU (IntAct/BioGRID) [PMID 31980649]; HSP90AA1 (IntAct/BioGRID) [PMID 22939624, 31980649].
RPS6KA3 interacts with HSP90AB1 (IntAct/BioGRID) [PMID 22939624, 31980649]; HSP90AB2P (IntAct/BioGRID) [PMID 31980649]; HSPA1A (BioGRID) [PMID 31980649]; HSPA1B (BioGRID) [PMID 31980649]; HSPA5 (IntAct/BioGRID) [PMID 31980649]; HSPA6 (IntAct/BioGRID) [PMID 31980649]; HSPA7 (BioGRID) [PMID 31980649]; HSPA8 (IntAct/BioGRID) [PMID 22863883, 31980649]; HSPA9 (IntAct/BioGRID) [PMID 31980649]; HSPB1 (IntAct/BioGRID) [PMID 31980649]; HSPH1 (IntAct/BioGRID) [PMID 31980649]; HTR2A (IntAct/DIP/HPRD) [PMID 16537434]; IL17RA (IntAct/BioGRID) [PMID 28514442]; ILKAP (BioGRID) [PMID 29371914]; IRGC (IntAct/BioGRID) [PMID 28514442]; KDELR2 (BioGRID) [PMID 31678930]; KLF11 (IntAct) [PMID 32814053]; KRAS (BioGRID) [PMID 34079125]; KRT18 (HPRD) [PMID 7523419]; LMF2 (BioGRID) [PMID 31678930]; LRRK2 (IntAct) [PMID 31046837]; LTN1 (BioGRID) [PMID 31678930]; MAGI1 (HPRD) [PMID 16217014]; MAPK1 (IntAct/BioGRID/HPRD) [PMID 8939914, 9915826, 12016217, 12832467, 18156174, 21988832 and 7 more]; MAPK14 (BioGRID) [PMID 11157753].
RPS6KA3 interacts with MAPK3 (IntAct/BioGRID/HPRD) [PMID 8939914, 12832467, 25241761, 31980649, 32707033]; MAPT (IntAct/BioGRID/HPRD) [PMID 9546672, 17512525]; MASP1 (IntAct/BioGRID) [PMID 21900206]; MCC (IntAct) [PMID 17353931]; MDM2 (BioGRID) [PMID 36612117]; METTL1 (BIND) [PMID 15861136]; MISP (IntAct/BioGRID) [PMID 28514442, 33961781]; NAPRT (BioGRID) [PMID 22863883]; NCL (IntAct/BioGRID) [PMID 31980649]; NDEL1 (IntAct/BioGRID) [PMID 28514442]; NEDD4 (BioGRID) [PMID 19953087]; NEK6 (IntAct) [PMID 32814053]; NFATC1 (BioGRID) [PMID 22113269]; NFKBIA (BioGRID) [PMID 22685297]; NHERF1 (BioGRID) [PMID 22863883, 33961781]; NHERF2 (BioGRID) [PMID 33961781]; NME2 (BioGRID) [PMID 31678930]; NPEPPS (BioGRID) [PMID 22863883]; NPM1 (IntAct/BioGRID) [PMID 31980649]; NR2C2 (BioGRID) [PMID 30463901]; NR4A1 (HPRD) [PMID 16223362]; NTAQ1 (IntAct/BioGRID) [PMID 28514442, 33961781]; NTRK1 (BioGRID) [PMID 25921289]; P2RY6 (IntAct/BioGRID) [PMID 30833792]; PABIR3 (IntAct) [PMID 32814053].
RPS6KA3 interacts with PCM1 (BioGRID) [PMID 35384245]; PCNA (IntAct) [PMID 26030842]; PDCD6IP (IntAct/BioGRID) [PMID 32707033, 35271311]; PDPK1 (IntAct/BioGRID/HPRD) [PMID 10856237, 25241761]; PEA15 (BIND/BioGRID/HPRD) [PMID 12796492, 22213050]; PGAM5 (IntAct/BioGRID) [PMID 31980649]; PICALM (BioGRID) [PMID 36736316]; PIK3R1 (IntAct) [PMID 32814053]; PKM (IntAct) [PMID 24606918]; PLD1 (IntAct/DIP) [PMID 18550821]; PLEKHA4 (BioGRID) [PMID 31091453]; PPP6R2 (IntAct/BioGRID) [PMID 28514442]; PRKAR1A (IntAct/BioGRID) [PMID 31980649]; PRKN (BioGRID) [PMID 35256949, 35509820]; PRPS1 (IntAct/BioGRID) [PMID 31980649]; PTPN3 (BioGRID) [PMID 28675297]; RABIF (BioGRID) [PMID 35831314]; RAC1 (BioGRID) [PMID 31871319]; RAF1 (BioGRID) [PMID 36244648]; RARA (BioGRID) [PMID 31980649]; RASAL1 (BioGRID) [PMID 22863883]; RBBP4 (IntAct/BioGRID) [PMID 31980649]; RBKS (BioGRID) [PMID 35831314]; RET (IntAct/BioGRID) [PMID 35384245]; RHOJ (BioGRID) [PMID 31871319].
RPS6KA3 interacts with RHOV (BioGRID) [PMID 31871319]; ROCK2 (IntAct/BioGRID) [PMID 32707033, 33961781, 35271311]; RPL37 (BioGRID) [PMID 31678930]; RPS6KA1 (IntAct/BioGRID) [PMID 23455922, 31980649, 32707033, 33961781, 35271311]; RPS6KA2 (IntAct/BioGRID) [PMID 31980649, 32707033, 33961781]; SCRIB (BioGRID) [PMID 31678930]; SERBP1 (BioGRID) [PMID 33961781]; SF3B4 (IntAct/BioGRID) [PMID 31980649]; SFXN2 (BioGRID) [PMID 31678930]; SHANK1 (HPRD) [PMID 16217014]; SLURP1 (BioGRID) [PMID 33961781]; SMS (IntAct/BioGRID) [PMID 21900206]; SNTB2 (BioGRID) [PMID 36736316]; SNX27 (BioGRID) [PMID 34315543]; SPRED2 (IntAct/BioGRID) [PMID 28514442, 32814053]; SRC (BioGRID) [PMID 18156174]; STAT3 (BioGRID) [PMID 12562765]; STIP1 (BioGRID) [PMID 26344197]; STK11 (HPRD) [PMID 11297520]; STRADB (IntAct/BioGRID) [PMID 28514442]; SUMO2 (BioGRID) [PMID 32786267]; TGM2 (BioGRID) [PMID 22863883]; TIPARP (BioGRID) [PMID 35439318]; TMEM139 (IntAct/BioGRID) [PMID 26186194, 28514442, 33961781]; TMPO (BioGRID) [PMID 28902428].
RPS6KA3 interacts with TMPRSS4 (BioGRID) [PMID 34709727]; TP53 (BioGRID) [PMID 15867353]; TRAF2 (BioGRID) [PMID 22685297]; TRIM11 (IntAct/BioGRID) [PMID 28514442, 33961781]; TRIM67 (BioGRID) [PMID 36215168]; TRMT9B (IntAct/BioGRID) [PMID 26186194, 28514442]; UBE2D3 (BioGRID) [PMID 31678930]; UBXN6 (BioGRID) [PMID 35831314]; USP9X (IntAct/BioGRID) [PMID 32707033]; UTP18 (BioGRID) [PMID 31678930]; WASHC4 (BioGRID) [PMID 36736316]; YBX1 (BioGRID) [PMID 19036157]; YWHAB (BioGRID) [PMID 36736316]; YWHAG (BioGRID) [PMID 36736316]; YWHAH (BioGRID) [PMID 36736316]; YWHAQ (BioGRID) [PMID 36736316]; ZMYM5 (IntAct/BioGRID) [PMID 26186194, 28514442]; ZRANB1 (BioGRID) [PMID 35944360].